Organism: Candida dubliniensis CD36
Source: Gene Ontology annotations
Aspect: biological process
Evidence codes: IEA electronic annotation

Genes annotated directly (2):
- POL30 (proliferating cell nuclear antigen): acts upstream of or within, IEA
- POL3 (DNA-directed DNA polymerase delta): acts upstream of or within, IEA

GO term: mitotic DNA replication lagging strand elongation
Any lagging strand elongation that is involved in mitotic cell cycle DNA replication.
Identifier: GO:1903459
Synonyms: lagging strand elongation involved in DNA replication involved in S phase involved in mitotic cell cycle; lagging strand elongation involved in DNA replication involved in S-phase involved in mitotic cell cycle; lagging strand elongation involved in mitotic DNA replication; lagging strand elongation involved in mitotic nuclear cell cycle DNA replication
Parent terms: is a lagging strand elongation; is a DNA strand elongation involved in mitotic DNA replication
